Organism: Homo sapiens
Source: Harmonizome dataset Reactome Pathways 2014
Set type: pathway

Genes (1160):
ZNF100, HNRNPA1, XPO1, RPL24, TAF1D, YAP1, ZNF202, MARS2, TGIF1, H4C1, ZNF688, ZNF70, CCN2, HNRNPL, PSMA7, ZNF561, ZNF222, POLR2H, SRSF1, ZNF562, TAF11, SMAD2, NUP42, SNRPB, CNOT1,
NR1D2, ZNF485, SLBP, ZNF133, MBD2, RPL27, ZKSCAN7, ZNF721, HELZ2, EEF1A1P5, EXOSC8, RUNX2, RPS15A, H2AC4, ZNF416, DARS1, ZNF304, NUP133, ZNF99, ZNF33B, ZNF543, ZNF454, SEC61A1, SMC1A, TBP,
NR1H3, RPN1, RPL19, ZNF431, PRPF8, RPS4X, GTF2H4, PABPC1, EIF4EBP1, HSP90AA1, ZNF175, DNAJC8, NUP93, H2BC21, ZNF571, FARS2, EIF4A1, PSMF1, PAIP1, EIF5, PPA1, ZNF776, AARS2, TAF3, ZNF599,
ZNF256, SMAD7, CDK8, NCOA1, CBX3, SNRPB2, RPS3, CPSF7, MED12, ZNF596, GTF2A2, RAN, ZNF415, TFAM, HNRNPUL1, WDR77, TGS1, SRSF3, RARA, MED27, ZNF716, ZNF77, PSMA8, ZNF350, CNOT7,
VARS1, TAF10, HNRNPF, RPL13A, PHAX, RPLP1, QARS, HNRNPK, ERCC3, CCNT1, ZNF556, NELFB, NR3C1, ZNF184, EIF3H, TNRC6A, ZNF677, ZNF550, RPL11, POLR3F, POLR1G, TSNAX, ZNF300, NCOA6, NR1H2,
TNRC6C, PRPF4, DNMT3B, WARS2, ZNF665, DCP2, ZNF267, PSMC4, ZNF143, RPSA, RPS29, ZNF621, ZNF343, CNOT8, ZNF567, ZNF704, SMG5, ZNF624, SNAPC1, SNRPA1, NUP155, ZNF490, ZNF730, EIF4A2, NARS2,
SF3A2, SMN1, H2BC26, LARS2, GEMIN6, PSMD1, NELFE, MAPK3, RPS27A, ZNF791, EIF4A3, CNOT9, ZNF112, ZNF461, TFB2M, EARS2, ZFP28, UBE2D3, ZFP37, CARS1, DGCR8, CARS2, YWHAB, U2AF2, SERPINE1,
ZNF446, SF3B4, PSMD12, ZNF471, ZNF19, EIF3D, PGR, ZNF28, CCNT2, ZNF717, MED31, ZNF782, ZNF699, MAML2, RPL10, RBMX, ZNF627, H2AZ1, MED26, JUNB, FAU, RPS5, EXOSC4, ZNF286A, ZNF675,
PSMD13, ZNF398, NCOA2, POLR1E, ZNF611, ZNF709, SSB, CCNH, PARN, ZNF708, RPS14, ZNF74, SEC11A, TSN, NUP205, ZNF154, SUPT16H, CNOT6L, ZNF274, SRSF5, SNAPC2, EIF3G, WARS1, ZNF224, RORA,
ZNF667, PRKCD, ZNF547, ZNF565, GSPT2, LSM6, RPL23, ZNF492, H3C15, ZNF664, FARSB, ZNF92, MAGOH, SP1, ZNF226, CPSF3, EIF3B, ZNF676, PSMA6, A1CF, NUP85, H3-3A, RRP8, EEF1B2, TEAD1,
ARID4B, EEF2, ZNF750, ZNF208, KRABD4, TCEA1, ZNF311, ELOA, ZNF771, NUP88, SF3B2, TAF5, SMG6, ZNF138, ZNF705EP, ZNF324B, HNRNPA3, ZNF12, NR2C1, BRF1, POLR2B, RBPJ, PSME4, PARP1, TET3,
EIF3E, YARS2, RPS26, SRP14, RPL10A, ZNF713, ZNF233, SAP30L, ZNF548, ZNF736, PATL1, ZNF582, NOTCH2, TRAM1, ZNF585A, EXOSC7, SRSF11, ZNF200, RPS28, DCP1A, SMARCA5, NCBP2, RPS10, PSMD10, SMG7,
ZNF610, IPO8, ZNF606, NR2C2AP, ZFP30, ZNF212, ZNF460, ZNF860, GTF3C1, ZFP36, ZNF417, ZFP2, NUP50, ZNF320, RPS3A, ZNF619, ESR2, RPL29, PSMB7, ZNF227, MAML1, UBE2D1, PSMB5, PSMB8, MAMLD1,
NR3C2, ZNF468, H2AC20, RPS19, UPF2, NR5A1, PIWIL1, RPS25, TARBP2, NOTCH3, ESRRB, ZNF2, TAF9B, SPCS2, RPL3L, NUP35, CSTF2, HNRNPD, ZKSCAN1, ZNF75D, EIF5B, CNOT6, ZNF26, ZNF549, EIF2S3,
RPL41, EIF4E, AGO4, SRP72, DHX9, SNRPF, ZNF135, NFIA, MAML3, ZNF394, MTERF1, ZNF285, NUP214, CSTF1, ZNF586, ZNF337, ZNF614, FKBP6, SF3A3, POLR2K, H2BC3, SPCS3, ACTB, ZNF724, RPL3,
MED7, ZNF662, XPO5, ZNF470, ZNF554, NUP58, LSM5, RPL38, RPL22, CAVIN1, CD44, ETF1, ZNF79, POLR2G, EEF1G, ZNF786, PHF1, SRP19, CLNS1A, ZNF615, EEF1A2, ZNF205, TAF9, ZKSCAN5, RORC,
TAF4B, NCOR1, ZNF569, CDC40, POLR3K, SEH1L, RPL26L1, NR2E3, HDAC1, ZNF484, SF3B3, ZNF558, RBBP4, SUV39H1, GEMIN7, ZNF568, CSTF3, ZNF705D, H2BC14, HIPK2, SNW1, SIRT1, SRSF6, NR2F1, RANBP2,
ZIK1, ZNF570, SNAPC3, GTF2E2, H19, NR4A3, ZNF773, HARS2, NR1D1, MTA1, SEC61G, NR4A1, PSMC1, EIF2S1, TET1, GARS1, RPL6, H2BC17, ZNF235, RPL21, ESRRG, POLR2F, NR1I2, SKI, ZNF668,
SMURF2, ZNF479, RXRA, ZNF45, IARS2, ZNF761, H2BC12, NUP54, ZNF726P1, ZNF34, RBM8A, ADARB1, PCF11, ELOB, EIF2B3, RPL18A, NUP188, EIF4G1, ZNF425, NR6A1, SNRPA, ZNF607, TRIM33, ZNF253, IGF2,
ZNF101, ZNF670, ZNF331, PSMD6, AGO2, GEMIN2, NOTCH4, THRB, POLR1H, AGO3, CTDP1, DCP1B, HNRNPR, PSMA1, NR4A2, ZNF555, ZNF213, LSM3, ZNF679, GATAD2A, CDKN2B, EIF3F, ZNF160, UBTF, SNRPD2,
YARS1, PSMD11, ZNF767P, ZNF778, SNUPN, FUS, RARS2, ZNF514, TAF1B, ZNF223, PSME2, CNOT12, TARS2, DICER1, SMARCD3, H2BC5, ZNF519, PSMD5, AIMP1, RPS15, WWTR1, ZNF420, CPSF1, ZNF486, ELAVL1,
NARS1, ZNF706, MED4, ZNF658B, SMAD4, SAP30BP, CNOT11, KARS1, GTF2F2, SNRNP40, EIF4B, MBD3, KAT2A, RPS27, ZNF480, GTF2A1, ZIM2, SET, CD2BP2, LSM7, ZNF43, TAF12, NUP43, TNFSF13, ZNF711,
SNAPC4, SUZ12, RPL28, ZNF221, MYBL1, CNOT10, EFTUD2, CRCP, SRRM1, CDK9, TNRC6B, TET2, ZNF214, ZNF430, PABPN1, ZNF18, HSPA8, TDRKH, ZNF560, YWHAZ, PRKRA, PSMD4, KRABD5, ZNF737, CHD4,
MED16, MED24, ZNF701, H2BC15, DNMT1, ZNF25, EXOSC2, HNRNPH1, PPP2R1A, MED8, TDRD12, ZNF680, TFDP1, ZNF678, PAN2, MED14, DDX6, ERCC2, RPL14, UHRF1, ZNF563, EDC4, NUDT21, SRP68, PSMD14,
ZNF436, DDX20, SRSF7, RPL23A, H3C1, RPL32, ZNF155, RPS4Y1, ZNF605, RBBP7, SSRP1, EXOSC1, ZNF441, MAPK11, POLR2I, ZNF230, RPLP2, AKT1, ZNF440, HNRNPM, ZNF510, SEC11C, SNRPG, CDC5L, ZNF317,
GEMIN4, MAPK14, ZNF714, PHF19, SNRPE, RARG, ZNF3, ZNF225, YBX1, TBL1X, ZNF658, SARS2, PSME1, SNAPC5, ZNF282, ZNF540, GTF2H2, RPS8, TPR, PIWIL4, SNRNP70, ZNF584, ZNF625, NUP98, ZNF620,
ZNF587, UBA52, ZNF432, PTBP1, ZNF382, PPARA, USP9X, EHMT2, TEAD4, NFIX, ZNF799, EIF3I, PLD6, IGF2BP3, ZNF697, ZKSCAN3, ZNF443, NXF1, PRKCA, UPF3A, RPS6, ZNF790, LSM4, ZNF703, ZNF333,
EZH2, ZNF710, ZNF263, ZNF718, ZNF691, RPS12, MARS1, E2F4, ZNF702P, RARB, ZNF30, RPL36A, ZNF552, NRBP1, HNRNPC, METTL3, PSMC2, ZNF189, ZNF354B, RPL27A, CNOT3, ZNF483, DCPS, ZNF770, ZNF840P,
RNGTT, HENMT1, EIF2B2, ZNF626, EEF1A1, NR2E1, RPL31, ZSCAN25, DROSHA, ZNF197, ZNF597, SNRNP200, POLR3A, ZNF266, HSPB1, ALYREF, BAZ2A, SRPRB, EIF2B4, ZNF566, SMAD3, NELFA, SPCS1, PSMC3, ZNF433,
ZFP69, NFIB, SRSF9, TAF1C, ZNF268, ZNF546, ZNF613, UBC, TARS1, H2AC14, ZNF660, CREBBP, PSMD7, XRN1, PAPOLA, NRBF2, ZNF749, PSMB11, RPS21, TEAD3, ESRRA, ZNF692, H2AC7, PPP2CA, ZNF195,
MED17, ZIM3, CNOT2, MEN1, ZNF729, CPSF2, ZNF705F, TEAD2, RPL7A, MTA2, RPL37A, ANP32A, EEF1E1, RPL37, RPL36, TDRD9, GTF2H1, PLRG1, PSMA2, ZNF383, MED1, CTNNBL1, ELOC, H2AC6, ZNF564,
EXOSC9, ZNF764, ZNF23, ZNF426, LSM1, POLR2L, PSMB4, PSME3, EIF3J, SRPRA, SEC61A2, NEDD4L, GTF2B, ZNF785, EXOSC5, PSMC5, ZNF442, PSMA3, POLR1A, PAN3, ZNF671, ZNF71, SAP30, PSMD2, ZNF616,
EIF3C, EIF3A, TXNL4A, RPL34, EIF4H, RPS2, RPL35A, GTF2F1, NR1I3, H2AX, ZNF726, ZNF169, DIS3, ZNF496, SUGP1, KHSRP, RPS18, SRSF4, ZNF641, DHX38, ZNF418, ZNF705A, CARM1, SF3B6, ERCC6,
NCBP1, HNF4A, RRN3, ZFP36L1, SMG9, ZNF682, ZNF41, GTF2E1, CCAR1, POLR2A, ZNF774, RPL26, ZNF528, ZNF517, ZNF33A, TDRD1, FARSA, ZKSCAN8, SNRPD1, POU2F1, ZFP14, RPS11, HNF4G, ZNF530, TAF1,
ZNF248, RARS1, RXRG, ZNF700, ZNF180, TAF4, VARS2, ZNF583, RPL15, HARS1, PARS2, NUP160, PSMA5, RPL13, POLR3GL, PSMA4, POLR2C, EPRS1, ZFP69B, H2BC12L, PIWIL2, PCBP2, PPP2R2A, MAEL, ZNF544,
ZNF14, NPPA, RPL17, PCBP1, MED10, POLR3C, ZNF595, SUPT4H1, RBM5, HIPK1, CCNC, DNMT3A, TAF6, TAF13, ZNF839, BCAS2, E2F5, POLR3G, ZNF707, EIF3K, EIF2B5, MED6, KRABD3, NUP107, LARS1,
ZNF287, BRF2, ZNF573, POLR3E, ZNF75CP, HNRNPH2, SRSF2, EIF2B1, ZNF215, ZNF250, ZNF747, SNU13, NELFCD, TNPO1, SRP54, EXOSC3, ZNF157, HDAC2, H2BC9, POLR3H, NOTCH1, RPL35, UPF1, SKIL, MED20,
SSR3, CASC3, ZNF732, NFIC, DNMT3L, PRMT5, PPARG, NUP210, ZNF20, SSR4, ZNF17, NR2C2, PSMB2, PSMB10, AEBP2, SUPT5H, RPL18, VDR, ZNF429, PPA2, POLR1B, RPS7, LSM10, MYC, H2BC1,
ASZ1, SMG8, ZNF689, RPS9, IGF2BP2, RPL9, NUP153, GTF3C3, DDX4, AIMP2, ZNF740, ZNF324, PSMD9, LSM2, PSMB3, ZNF551, SF3B1, SRP9, PRPF6, BDP1, ZNF302, ZNF136, ZNF585B, H2AB1, POLR3D,
ZNF772, RNPS1, ZNF559, ZNF257, POLR3B, ZNF254, ZNF354C, ZNF589, RPL5, SSR2, IGF2BP1, ZNF439, SUDS3, RPS13, ZNF793, RPS20, HNRNPA0, GTF3C2, RAE1, ZNF473, TAF1A, SNRPD3, MED25, ZNF746, ZNF655,
RPL12, SARS1, RXRB, TGIF2, UBB, GTF3A, IARS1, CHD3, PSMD3, PRDM7, MED23, TAF1L, NR0B1, ZNF696, ZNF234, PSMD8, PSMB9, ZNF445, JARID2, RPL39, APOBEC1, THRA, NR5A2, MNAT1, NR2F6,
ZNF681, CNOT4, MED15, LSM11, POLR1F, ZNF264, ZNF493, ZNF775, HNRNPU, PPM1A, AR, SMG1, ZNF140, TRIM28, ELL, HNRNPA2B1, ZNF792, GTF2H3, ZFP90, ZNF577, ZNF419, H2BC11, ZNF347, TBX5, ZNF506,
GTF3C5, ZNF334, RPS17, TBL1XR1, PPARD, AGO1, RPS16, TAF2, H2BC4, ZSCAN32, SIN3B, KAT2B, ZNF727, AAAS, NCOR2, TTF1, POLR1D, RPS24, DARS2, PSMC6, DDX23, PHF5A, AARS1, RNF111, RPL8,
DDOST, POLR2D, SAP130, U2AF1, RNMT, NR1H4, RPL7, ZNF114, TDRD6, GTF3C4, POM121, EIF1AX, MTF2, PSMB6, ZNF273, RPS23, ZNF669, TDG, SAP18, HSPA1A, POLR2E, H2BC13, ZNF738, ZNF777, GATA4,
POLRMT, ZNF10, SF3B5, EXOSC6, GEMIN5, NUP37, SEC61B, SF3A1, ZNF649, ZNF735, ZNF141, H2AC18, CLP1, SSR1, ADAR, ZNF37A, TFDP2, NR0B2, RPL30, ESR1, MED30, EEF1D, ZNF354A, POLR1C, CHD9,
SIN3A, ZNF124, CDK7, RPN2, EIF2S2, ZFP1, RPLP0, ZNF600, ZNF500, EED, UPF3B, GATAD2B, PSMB1, POLR2J, MOV10L1, ZNF557, NUP62, MED13, ZNF211, ZNF529, PRPF19, RPL4, RBL1, ZNF684, RORB,
MAPKAPK2, ZNF804B, MTA3, CWC15, ZKSCAN4, NKX2-5, ZNF875, EDC3, ZNF75A, ZNF705G

Gene list: Gene Expression
The process in which a gene's sequence is converted into a mature gene product or products (proteins or RNA). This includes the production of an RNA transcript as well as any processing to produce a mature RNA product or an mRNA (for protein-coding genes) and the translation of that mRNA into protein. Some protein processing events may be included when they are required to form an active form of a product from an inactive precursor form. (Gene Ontology, GO_0010467)
Link: http://www.reactome.org/PathwayBrowser/#/R-HSA-74160
